# MECLOFENOXATE

Organism: Homo sapiens
Source: Probes & Drugs

Targets (7):
- AMPC: biochemical pActivity 5.6
- BLM (BLM RecQ like helicase): biochemical pActivity 8.55
- CYP1A2 (cytochrome P450 family 1 subfamily A member 2): biochemical pActivity 4.9
- CYP3A4 (cytochrome P450 family 3 subfamily A member 4): biochemical pActivity 5.9
- LEF: biochemical pActivity 4.5
- NFO: biochemical pActivity 6.2
- PMP22 (peripheral myelin protein 22): biochemical pActivity 4.02
